H4C3 (Homo sapiens): relations recorded in curated interaction databases (part 3 of 3)

H4C3 interacts with RIN3 (IntAct/BioGRID) [PMID 32552912]; RING1 (BioGRID) [PMID 30804502]; RIOK1 (BIND/BioGRID) [PMID 15688035, 21081503]; RMI1 (BioGRID) [PMID 30804502]; RMI2 (BioGRID) [PMID 30804502]; RNF113A (BioGRID) [PMID 35819319]; RNF123 (BioGRID) [PMID 29676528]; RNF168 (BioGRID) [PMID 30804502]; RNF169 (BioGRID) [PMID 30804502]; RNF2 (BioGRID) [PMID 21596310, 24457600, 30804502]; RNF20 (BioGRID) [PMID 21443952, 30804502]; RNF208 (BioGRID) [PMID 31862882]; RNF4 (BioGRID) [PMID 29180619, 32521226]; RNF40 (BioGRID) [PMID 30804502]; RNF8 (BioGRID) [PMID 35831895]; RNGTT (BIND) [PMID 15688035]; RNLS (IntAct) [PMID 30456273]; RNPS1 (BioGRID) [PMID 30804502]; RO60 (BioGRID) [PMID 22863883]; RPA1 (BioGRID) [PMID 27248496, 30804502]; RPA2 (BioGRID) [PMID 27248496, 30804502]; RPA3 (BioGRID) [PMID 27248496, 30804502]; RPL10 (BioGRID) [PMID 30804502]; RPL10A (BioGRID) [PMID 30804502]; RPL11 (BioGRID) [PMID 30804502].
H4C3 interacts with RPL12 (BioGRID) [PMID 30804502]; RPL13 (BioGRID) [PMID 30804502]; RPL13A (BioGRID) [PMID 30804502]; RPL14 (BioGRID) [PMID 30804502]; RPL15 (BioGRID) [PMID 30804502]; RPL17 (BioGRID) [PMID 30804502]; RPL18 (BioGRID) [PMID 30804502]; RPL18A (BioGRID) [PMID 30804502]; RPL19 (BioGRID) [PMID 30804502]; RPL21 (BioGRID) [PMID 30804502]; RPL22 (BioGRID) [PMID 30804502]; RPL23 (BioGRID) [PMID 30804502]; RPL23A (BIND/BioGRID) [PMID 15688037, 30804502]; RPL24 (BioGRID) [PMID 22863883, 30804502]; RPL26 (BioGRID) [PMID 30804502]; RPL27 (BioGRID) [PMID 30804502]; RPL27A (BioGRID) [PMID 30804502]; RPL28 (BioGRID) [PMID 30804502]; RPL29 (BioGRID) [PMID 30804502]; RPL3 (BioGRID) [PMID 30804502]; RPL31 (BioGRID) [PMID 30804502]; RPL32 (BioGRID) [PMID 30804502]; RPL34 (BioGRID) [PMID 30804502]; RPL35 (BioGRID) [PMID 30804502]; RPL35A (BioGRID) [PMID 30804502].
H4C3 interacts with RPL36 (BioGRID) [PMID 30804502]; RPL36A (BioGRID) [PMID 30804502]; RPL38 (BioGRID) [PMID 30804502]; RPL39 (BIND) [PMID 15688035]; RPL4 (BioGRID) [PMID 30804502]; RPL5 (BioGRID) [PMID 30804502]; RPL6 (BioGRID) [PMID 30598506, 30804502]; RPL7 (BioGRID) [PMID 30804502]; RPL7A (BioGRID) [PMID 30804502]; RPL7L1 (BioGRID) [PMID 30804502]; RPL8 (BioGRID) [PMID 30804502]; RPLP1 (BioGRID) [PMID 30804502]; RPLP2 (BioGRID) [PMID 30804502]; RPN1 (BioGRID) [PMID 30804502]; RPN2 (BioGRID) [PMID 30804502, 34079125]; RPP38 (BioGRID) [PMID 30804502]; RPRD1B (BioGRID) [PMID 27248496, 30804502]; RPRD2 (BioGRID) [PMID 30804502]; RPS10 (BioGRID) [PMID 30804502]; RPS11 (BioGRID) [PMID 30804502]; RPS12 (BioGRID) [PMID 30804502]; RPS13 (BioGRID) [PMID 30804502]; RPS14 (BioGRID) [PMID 30804502]; RPS15 (BioGRID) [PMID 33961781]; RPS16 (DIP) [PMID 26751069].
H4C3 interacts with RPS17 (BioGRID) [PMID 30804502]; RPS18 (BioGRID) [PMID 30804502]; RPS19 (BioGRID) [PMID 30804502]; RPS2 (BioGRID) [PMID 30804502]; RPS20 (BioGRID) [PMID 30804502]; RPS23 (BioGRID) [PMID 30804502]; RPS25 (BioGRID) [PMID 30804502]; RPS27A (IntAct/BioGRID) [PMID 24502978, 30021884, 30804502]; RPS28 (BioGRID) [PMID 30804502]; RPS3A (IntAct/BioGRID) [PMID 30021884, 30804502]; RPS4X (BioGRID) [PMID 30804502]; RPS5 (BioGRID) [PMID 30804502]; RPS6 (BioGRID) [PMID 30804502]; RPS6KA3 (IntAct/BioGRID) [PMID 31980649]; RPS6KA5 (BioGRID) [PMID 15010469]; RPS7 (BioGRID) [PMID 30804502]; RPS8 (BioGRID) [PMID 30804502]; RRBP1 (BioGRID) [PMID 27248496, 30804502]; RREB1 (BioGRID) [PMID 30804502]; RRM2B (BIND) [PMID 15765097]; RRP1 (BioGRID) [PMID 27248496, 30804502]; RRP12 (BioGRID) [PMID 27248496, 30804502]; RRP15 (BioGRID) [PMID 30804502]; RRP1B (IntAct/BioGRID) [PMID 19710015, 30804502]; RRP7A (BioGRID) [PMID 30804502].
H4C3 interacts with RRP8 (BioGRID) [PMID 30804502]; RRP9 (BioGRID) [PMID 30804502]; RSF1 (BioGRID) [PMID 28855339, 35831314]; RSL1D1 (BioGRID) [PMID 30804502]; RSL24D1 (BioGRID) [PMID 30804502]; RSRC1 (BioGRID) [PMID 30804502]; RTCB (BioGRID) [PMID 27248496, 30804502]; RTN1 (BioGRID) [PMID 33961781]; RTRAF (BioGRID) [PMID 27248496]; RUFY1 (BioGRID) [PMID 36282215]; RUNX1 (BioGRID) [PMID 30804502]; RUVBL1 (IntAct/BioGRID) [PMID 24463511, 29643506, 30804502]; RUVBL2 (IntAct/BioGRID) [PMID 24463511, 29643506, 30804502, 35271311]; RYBP (BioGRID) [PMID 30804502]; SAFB (BioGRID) [PMID 30804502]; SAFB2 (BioGRID) [PMID 30804502]; SAMD1 (BioGRID) [PMID 30804502]; SAMD4A (BioGRID) [PMID 30804502]; SAP130 (BioGRID) [PMID 30804502]; SAP18 (BioGRID) [PMID 30804502]; SAP30 (BioGRID) [PMID 30804502]; SAP30BP (BioGRID) [PMID 30804502]; SAP30L (BioGRID) [PMID 30804502]; SAR1A (BioGRID) [PMID 35844135]; SART1 (BioGRID) [PMID 30804502].
H4C3 interacts with SCAF1 (BioGRID) [PMID 30804502]; SCAF11 (BioGRID) [PMID 30804502]; SCAF4 (BioGRID) [PMID 30804502]; SCARA5 (BIND) [PMID 15765097]; SCD (BioGRID) [PMID 30804502]; SCHIP1 (BIND) [PMID 15688037]; SCML2 (BioGRID) [PMID 27248496, 30804502]; SDCBP (BioGRID) [PMID 30804502]; SEC22B (BioGRID) [PMID 30804502]; SEC23A (BioGRID) [PMID 22863883]; SEC24C (BioGRID) [PMID 27248496]; SEC61B (BioGRID) [PMID 30804502]; SEC63 (BIND) [PMID 15688035]; SEH1L (BioGRID) [PMID 30804502]; SENP2 (BioGRID) [PMID 29969578]; SENP3 (BioGRID) [PMID 30804502]; SEPTIN7 (BioGRID) [PMID 27248496]; SET (BioGRID) [PMID 11163245]; SETD1A (BioGRID) [PMID 27248496]; SETD2 (BioGRID) [PMID 30804502]; SETD7 (BioGRID) [PMID 11779497, 15525938]; SETDB1 (IntAct/BioGRID) [PMID 11959841, 32814053]; SETX (BioGRID) [PMID 30804502]; SF1 (BioGRID) [PMID 22863883, 30804502]; SF3A1 (BioGRID) [PMID 30804502].
H4C3 interacts with SF3A2 (BioGRID) [PMID 30804502]; SF3A3 (BioGRID) [PMID 30804502]; SF3B1 (BioGRID) [PMID 30804502]; SF3B2 (BioGRID) [PMID 30804502]; SF3B3 (IntAct/BioGRID) [PMID 24502978, 30804502]; SF3B4 (BioGRID) [PMID 30804502]; SF3B5 (BioGRID) [PMID 30804502]; SFMBT1 (IntAct/BioGRID) [PMID 17599839, 30804502]; SFPQ (BioGRID) [PMID 30804502]; SFSWAP (BioGRID) [PMID 30804502]; SGF29 (BioGRID) [PMID 30804502]; SGK1 (BIND) [PMID 15688035]; SHANK1 (IntAct/BioGRID) [PMID 30021884]; SHMT1 (BioGRID) [PMID 22863883]; SHPRH (IntAct/BioGRID) [PMID 28514442, 31434570, 33961781]; SHQ1 (BIND) [PMID 15688037]; SIAH1 (IntAct/BioGRID) [PMID 25416956]; SIN3A (BioGRID) [PMID 27248496, 30804502]; SIN3B (BioGRID) [PMID 30804502]; SINHCAF (BioGRID) [PMID 22865885, 30804502]; SIRT1 (BIND) [PMID 15469825]; SIRT2 (IntAct) [PMID 21081649]; SIRT3 (BioGRID) [PMID 31108370]; SIRT6 (BioGRID) [PMID 33961781, 34244565]; SIRT7 (BioGRID) [PMID 16618798, 30804502].
H4C3 interacts with SIX2 (BioGRID) [PMID 30804502]; SIX4 (BioGRID) [PMID 30804502]; SKI (BioGRID) [PMID 30804502]; SKIL (BioGRID) [PMID 30804502]; SKOR1 (IntAct) [PMID 24502978]; SKP1 (BioGRID) [PMID 27248496, 30804502]; SLC16A11 (IntAct) [PMID 28666119]; SLC25A3 (BioGRID) [PMID 30804502]; SLC25A4 (BioGRID) [PMID 30804502]; SLC25A5 (IntAct/BioGRID) [PMID 24502978, 30804502]; SLC25A6 (BioGRID) [PMID 30804502]; SLC27A2 (BioGRID) [PMID 30804502]; SLC27A4 (BioGRID) [PMID 30804502]; SLC37A1 (BIND) [PMID 15345777]; SLC7A5 (BioGRID) [PMID 30804502]; SLF1 (BioGRID) [PMID 30804502]; SLF2 (BioGRID) [PMID 30804502]; SLFN11 (BioGRID) [PMID 33536335]; SLFN5 (BioGRID) [PMID 30804502]; SLTM (BioGRID) [PMID 30804502]; SLX9 (BioGRID) [PMID 30804502]; SMAD4 (BioGRID) [PMID 30804502]; SMARCA4 (BioGRID) [PMID 17274598, 30804502]; SMARCA5 (IntAct/BioGRID) [PMID 11691835, 16917504, 27248496, 30804502]; SMARCB1 (IntAct/BioGRID) [PMID 27248496, 30804502, 31759698].
H4C3 interacts with SMARCC1 (BioGRID) [PMID 30804502]; SMARCD1 (BioGRID) [PMID 27248496]; SMARCE1 (BioGRID) [PMID 30804502]; SMC1A (BioGRID) [PMID 30804502]; SMC2 (BioGRID) [PMID 30804502]; SMC4 (BioGRID) [PMID 27248496]; SMCHD1 (BioGRID) [PMID 27248496, 30804502]; SMN1 (BioGRID) [PMID 19928837, 30804502]; SMN2 (BioGRID) [PMID 19928837, 30804502]; SMNDC1 (BioGRID) [PMID 30804502]; SMU1 (BioGRID) [PMID 30804502]; SMYD3 (IntAct/BioGRID) [PMID 24981860]; SNIP1 (BioGRID) [PMID 30804502]; SNRNP200 (BioGRID) [PMID 30804502]; SNRNP27 (BioGRID) [PMID 30804502]; SNRNP40 (BioGRID) [PMID 30804502, 37689310]; SNRNP70 (BioGRID) [PMID 30804502]; SNRPA (BioGRID) [PMID 30804502]; SNRPA1 (BioGRID) [PMID 30804502]; SNRPB2 (BioGRID) [PMID 30804502]; SNRPC (BioGRID) [PMID 30804502]; SNRPD1 (BioGRID) [PMID 30804502]; SNRPD2 (BioGRID) [PMID 30804502]; SNRPD3 (BioGRID) [PMID 27248496, 30804502]; SNRPE (BioGRID) [PMID 30804502].
H4C3 interacts with SNRPF (BIND/BioGRID) [PMID 15616580, 30804502]; SNRPG (BioGRID) [PMID 30804502]; SNRPN (BioGRID) [PMID 27248496, 30804502]; SNU13 (BioGRID) [PMID 30804502]; SNW1 (BioGRID) [PMID 30804502]; SNX3 (BIND) [PMID 15688035]; SOAT1 (BioGRID) [PMID 30804502]; SOAT2 (BIND) [PMID 15616580]; SOD1 (BIND) [PMID 15345777]; SON (BioGRID) [PMID 30804502]; SP1 (BIND/BioGRID) [PMID 15616580, 30804502]; SP110 (BioGRID) [PMID 30804502]; SP2 (BioGRID) [PMID 30804502]; SPCS2 (BioGRID) [PMID 30804502]; SPDL1 (BioGRID) [PMID 30258100]; SPEN (BioGRID) [PMID 30804502]; SPHK1 (IntAct) [PMID 24759103]; SPOP (BioGRID) [PMID 32905556]; SPRTN (BioGRID) [PMID 33567341]; SPTA1 (BioGRID) [PMID 30804502]; SPTAN1 (BioGRID) [PMID 27248496]; SPTBN1 (BioGRID) [PMID 27248496]; SPTY2D1 (BioGRID) [PMID 30804502, 33961781]; SQOR (BioGRID) [PMID 30804502]; SRBD1 (BioGRID) [PMID 30804502].
H4C3 interacts with SRC (BioGRID) [PMID 33961781]; SRCAP (IntAct/BioGRID) [PMID 24463511, 27248496, 30804502]; SREBF1 (BioGRID) [PMID 30804502]; SRFBP1 (BioGRID) [PMID 30804502]; SRP14 (BioGRID) [PMID 30804502]; SRP72 (BioGRID) [PMID 27248496]; SRP9 (BioGRID) [PMID 30804502]; SRPRA (BioGRID) [PMID 30804502]; SRPRB (BioGRID) [PMID 30804502]; SRRM1 (BioGRID) [PMID 30804502]; SRRM2 (BioGRID) [PMID 30804502]; SRRT (BioGRID) [PMID 30804502]; SRSF1 (BioGRID) [PMID 30804502]; SRSF10 (BioGRID) [PMID 30804502]; SRSF11 (BioGRID) [PMID 30804502]; SRSF2 (BioGRID) [PMID 30804502]; SRSF3 (BioGRID) [PMID 30804502]; SRSF4 (BioGRID) [PMID 30804502]; SRSF5 (BioGRID) [PMID 30804502]; SRSF6 (BioGRID) [PMID 30804502]; SRSF7 (BioGRID) [PMID 30804502]; SRSF8 (BioGRID) [PMID 30804502]; SRSF9 (BioGRID) [PMID 30804502]; SS18L2 (BioGRID) [PMID 30804502]; SSB (BioGRID) [PMID 27248496, 35831314].
H4C3 interacts with SSBP1 (IntAct/BioGRID) [PMID 22453275, 27248496]; SSR1 (BioGRID) [PMID 34079125]; SSR3 (BIND/BioGRID) [PMID 15688037, 30804502]; SSRP1 (IntAct/BioGRID) [PMID 21969370, 24463511, 28514442, 30804502, 33961781, 35271311 and 1 more]; STAG2 (BioGRID) [PMID 27248496, 30804502]; STAR (BIND) [PMID 15765097]; STAU1 (BioGRID) [PMID 30948266]; STEEP1 (BioGRID) [PMID 30804502]; STOM (BioGRID) [PMID 30804502]; STT3B (BioGRID) [PMID 30804502]; SUB1 (BioGRID) [PMID 30804502]; SUCO (IntAct/BioGRID) [PMID 30021884]; SUDS3 (BioGRID) [PMID 30804502]; SUMO1 (BioGRID) [PMID 30804502]; SUMO3 (BioGRID) [PMID 30804502]; SUN2 (BioGRID) [PMID 30804502]; SUPT16H (IntAct/BioGRID) [PMID 24463511, 27248496, 28514442, 30804502, 33961781, 35320725 and 1 more]; SUPT20H (BioGRID) [PMID 30804502]; SUPT3H (BioGRID) [PMID 30804502]; SUPT5H (BioGRID) [PMID 30804502]; SUPT6H (BioGRID) [PMID 30804502]; SUPT7L (BioGRID) [PMID 30804502]; SURF6 (BioGRID) [PMID 30804502]; SUZ12 (BioGRID) [PMID 24457600, 27248496, 30804502]; SVIL (IntAct/BioGRID) [PMID 30021884].
H4C3 interacts with SYDE2 (IntAct/BioGRID) [PMID 30021884]; SYF2 (BioGRID) [PMID 30804502]; SYMPK (BioGRID) [PMID 30804502]; SYNCRIP (BioGRID) [PMID 27248496, 30804502]; SYNE3 (BioGRID) [PMID 34079125]; SYNJ1 (BIND) [PMID 15345777]; TADA2A (BioGRID) [PMID 30804502]; TADA2B (BioGRID) [PMID 30804502]; TADA3 (BIND/BioGRID) [PMID 15688037, 30804502]; TAF1 (BioGRID) [PMID 14731392, 20393127, 27248496, 34056863]; TAF10 (BioGRID) [PMID 30804502]; TAF12 (DIP/BioGRID) [PMID 8598932, 30804502]; TAF15 (BioGRID) [PMID 8598932, 30804502]; TAF1A (BioGRID) [PMID 11163245, 15136563]; TAF1B (BioGRID) [PMID 15136563, 17179179]; TAF1C (BioGRID) [PMID 30804502]; TAF1L (BioGRID) [PMID 30804502]; TAF3 (BioGRID) [PMID 17884155]; TAF4 (BioGRID) [PMID 30804502]; TAF5 (BioGRID) [PMID 27248496, 30804502]; TAF5L (BioGRID) [PMID 30804502]; TAF6 (BioGRID) [PMID 27248496, 30804502]; TAF6L (BioGRID) [PMID 30804502]; TAF7 (BioGRID) [PMID 30804502]; TAF9 (DIP/BioGRID) [PMID 8598932, 30804502].
H4C3 interacts with TAF9B (BioGRID) [PMID 30804502]; TAPBP (BioGRID) [PMID 30804502]; TARDBP (BioGRID) [PMID 30804502]; TASOR (BioGRID) [PMID 30804502]; TBC1D1 (BIND) [PMID 15616580]; TBC1D10B (BioGRID) [PMID 27248496]; TBCD (IntAct/BioGRID) [PMID 30021884]; TBK1 (BioGRID) [PMID 37506885]; TBL1X (BIND/BioGRID) [PMID 12628926, 15601853, 30804502]; TBL1XR1 (BIND/BioGRID) [PMID 12628926, 30804502]; TBL2 (BioGRID) [PMID 30804502]; TBL3 (BioGRID) [PMID 30804502]; TBRG1 (BioGRID) [PMID 30804502]; TBX3 (BIND/BioGRID) [PMID 15616580, 30804502]; TBX5 (BioGRID) [PMID 35182466]; TCERG1 (BioGRID) [PMID 30804502]; TCF19 (BioGRID) [PMID 29042441]; TCF20 (BioGRID) [PMID 27248496, 30804502]; TCF3 (BioGRID) [PMID 30804502]; TCF7L2 (BioGRID) [PMID 30804502]; TCOF1 (BioGRID) [PMID 30804502]; TEAD1 (BioGRID) [PMID 30804502]; TEAD3 (BioGRID) [PMID 30804502]; TECR (BioGRID) [PMID 30804502]; TERF1 (BioGRID) [PMID 30804502].
H4C3 interacts with TERF2 (BioGRID) [PMID 30804502]; TERF2IP (IntAct/BioGRID) [PMID 21044950, 30804502]; TET3 (BioGRID) [PMID 30804502]; TEX101 (IntAct/BioGRID) [PMID 30097533]; TFAM (IntAct/BioGRID) [PMID 22453275, 30804502]; TFAP2A (BioGRID) [PMID 30804502]; TFAP2C (BioGRID) [PMID 30804502]; TFAP2D (BioGRID) [PMID 30804502]; TFAP4 (BioGRID) [PMID 30804502]; TFCP2 (BioGRID) [PMID 30804502, 31501420]; TFE3 (BioGRID) [PMID 30804502]; TFEB (BIND/BioGRID) [PMID 15688035, 30804502]; TFF1 (BIND) [PMID 15019994, 15345777]; TFIP11 (BioGRID) [PMID 30804502]; TFPT (BioGRID) [PMID 30804502]; TGFBR2 (BIND/IntAct) [PMID 15688037, 19088080]; TGOLN2 (BioGRID) [PMID 35696571]; THAP1 (BioGRID) [PMID 30804502]; THAP4 (BioGRID) [PMID 30804502]; THAP7 (BioGRID) [PMID 15561719]; THBS3 (BIND) [PMID 15765097]; THEM6 (BioGRID) [PMID 30804502]; THOC1 (BioGRID) [PMID 30804502]; THOC2 (BioGRID) [PMID 30804502]; THOC3 (BioGRID) [PMID 30804502].
H4C3 interacts with THOC5 (BioGRID) [PMID 30804502]; THOC6 (BioGRID) [PMID 30804502]; THOC7 (BioGRID) [PMID 30804502]; THRAP3 (BioGRID) [PMID 30804502]; TICRR (BioGRID) [PMID 30804502]; TIGD2 (BioGRID) [PMID 30804502]; TIGD5 (BioGRID) [PMID 30804502]; TIMM13 (BioGRID) [PMID 27248496, 30804502]; TIMM50 (BioGRID) [PMID 30804502]; TIMM8A (BioGRID) [PMID 30804502]; TIMM8B (BioGRID) [PMID 30804502]; TIMM9 (BioGRID) [PMID 30804502]; TINF2 (BioGRID) [PMID 30804502]; TJP1 (BioGRID) [PMID 27248496]; TKT (BioGRID) [PMID 27248496]; TLE1 (IntAct) [PMID 24596249]; TLE3 (BioGRID) [PMID 28689657]; TLX3 (BioGRID) [PMID 30804502]; TM4SF4 (BIND) [PMID 15688037]; TMA16 (BioGRID) [PMID 30804502]; TMEM109 (BioGRID) [PMID 30804502]; TMEM201 (BioGRID) [PMID 30804502]; TMEM209 (BioGRID) [PMID 30804502]; TMEM214 (BioGRID) [PMID 30804502]; TMEM237 (BioGRID) [PMID 30804502].
H4C3 interacts with TMEM33 (BioGRID) [PMID 30804502]; TMEM41B (BioGRID) [PMID 30804502]; TMEM50B (BIND) [PMID 15345777]; TMF1 (IntAct) [PMID 24502978]; TMOD1 (BioGRID) [PMID 33961781]; TMPO (BioGRID) [PMID 28902428, 30804502]; TMTC3 (BioGRID) [PMID 30804502]; TNF (BIND) [PMID 15688035]; TNFAIP3 (BIND) [PMID 15688035]; TNFRSF10B (BIND) [PMID 15765097]; TNFRSF1A (IntAct) [PMID 14743216]; TNPO2 (BioGRID) [PMID 27248496]; TOMM70 (IntAct) [PMID 36217030]; TONSL (IntAct/BioGRID) [PMID 27248496, 28514442, 30804502, 33961781]; TOP1 (BioGRID) [PMID 30804502]; TOP2A (BioGRID) [PMID 27248496, 30804502, 35271311]; TOP2B (BioGRID) [PMID 30804502]; TOP3A (BioGRID) [PMID 30804502]; TOPBP1 (BIND/BioGRID) [PMID 15688037, 24239288, 30804502]; TOR1AIP1 (BioGRID) [PMID 30804502]; TOX4 (BioGRID) [PMID 30804502]; TP53 (BioGRID) [PMID 32807901]; TP53BP1 (IntAct/DIP/BioGRID) [PMID 16415788, 17190600, 22373579, 23377543, 23760478, 25579814 and 4 more]; TP53INP1 (BIND) [PMID 15765097]; TPT1 (IntAct) [PMID 27607350].
H4C3 interacts with TPX2 (BioGRID) [PMID 30804502]; TRA2A (BioGRID) [PMID 30804502]; TRA2B (BioGRID) [PMID 30804502]; TRAM1 (BioGRID) [PMID 30804502]; TRERF1 (BIND) [PMID 15688035]; TREX1 (BIND/BioGRID) [PMID 15688037, 30804502]; TRIM23 (BioGRID) [PMID 35844135]; TRIM24 (IntAct/DIP/BioGRID) [PMID 21164480, 21531907, 31753913]; TRIM25 (IntAct) [PMID 22810585]; TRIM27 (BioGRID) [PMID 30804502]; TRIM28 (DIP/BioGRID) [PMID 21531907, 30804502, 32402252]; TRIM29 (BioGRID) [PMID 26095369, 26381412]; TRIM31 (BioGRID) [PMID 34650049]; TRIM33 (DIP) [PMID 21531907]; TRIM37 (BioGRID) [PMID 33194618]; TRIM55 (BIND) [PMID 15765097]; TRIM67 (BioGRID) [PMID 36215168]; TRIP12 (BioGRID) [PMID 27248496, 30804502]; TRIP4 (BioGRID) [PMID 27684187]; TRMT112 (BioGRID) [PMID 30804502]; TRRAP (IntAct/BioGRID) [PMID 24463511, 27248496, 30804502]; TSPYL1 (BioGRID) [PMID 27248496]; TSPYL5 (IntAct/BioGRID) [PMID 24981860, 35772497]; TTC1 (BioGRID) [PMID 22863883]; TTF1 (BioGRID) [PMID 30804502].
H4C3 interacts with TTF2 (BioGRID) [PMID 30804502]; TTN (BioGRID) [PMID 30804502]; TUBA1A (BioGRID) [PMID 30804502]; TUBA1C (BioGRID) [PMID 27248496, 35831314]; TUBA3C (IntAct/BioGRID) [PMID 28514442]; TUBA3D (IntAct) [PMID 28514442]; TUBB (BioGRID) [PMID 27248496]; TUBB2A (BioGRID) [PMID 30804502]; TUBB4B (BioGRID) [PMID 27248496, 30804502, 35831314]; TUBB8 (BioGRID) [PMID 30804502]; TUBG1 (BioGRID) [PMID 23443559, 27248496]; TWIST1 (IntAct) [PMID 21983900, 24525235]; U2AF1 (BioGRID) [PMID 27248496, 30804502]; U2AF2 (BioGRID) [PMID 27248496, 30804502]; U2SURP (BioGRID) [PMID 27248496, 30804502]; UBA1 (BioGRID) [PMID 27248496]; UBA52 (IntAct/BioGRID) [PMID 30021884]; UBB (BioGRID) [PMID 30021884]; UBC (BioGRID) [PMID 30021884]; UBE2I (BioGRID) [PMID 14578449, 30804502]; UBE2O (BioGRID) [PMID 36273042]; UBN1 (BioGRID) [PMID 30804502]; UBN2 (BioGRID) [PMID 30804502]; UBP1 (BioGRID) [PMID 30804502]; UBQLN1 (BioGRID) [PMID 27248496].
H4C3 interacts with UBQLN2 (BioGRID) [PMID 30442662]; UBQLN4 (BioGRID) [PMID 27248496, 30804502]; UBR7 (BioGRID) [PMID 30923315, 34786730]; UBTF (BioGRID) [PMID 30804502]; UCHL5 (BioGRID) [PMID 21800051, 30804502]; UFL1 (BioGRID) [PMID 32807901]; UHRF1 (BioGRID) [PMID 30804502]; UIMC1 (BioGRID) [PMID 30804502]; ULBP3 (BIND) [PMID 15688035]; UQCRH (BioGRID) [PMID 30804502]; URB1 (BIND/BioGRID) [PMID 15345777, 30804502]; URB1-AS1 (BIND) [PMID 15345777]; USF1 (BioGRID) [PMID 30804502]; USF2 (BioGRID) [PMID 30804502]; USF3 (IntAct/BioGRID) [PMID 30021884]; USP14 (BioGRID) [PMID 30425250]; USP15 (BioGRID) [PMID 31952546]; USP16 (BioGRID) [PMID 21090589]; USP18 (BioGRID) [PMID 29285303]; USP3 (BioGRID) [PMID 30804502]; USP36 (BioGRID) [PMID 30804502]; USP39 (BioGRID) [PMID 30804502]; USP42 (BioGRID) [PMID 30804502]; USP48 (BioGRID) [PMID 27248496, 33903120]; USP7 (BioGRID) [PMID 27248496, 30804502].
H4C3 interacts with UTP15 (IntAct/BioGRID) [PMID 30021884]; UTP18 (BioGRID) [PMID 30804502]; UTP20 (BioGRID) [PMID 30804502]; UTP4 (BioGRID) [PMID 30804502]; UTRN (BioGRID) [PMID 27248496]; VAMP5 (BioGRID) [PMID 30804502]; VAPA (BioGRID) [PMID 30804502, 35271311]; VAPB (BioGRID) [PMID 30804502]; VARS1 (BioGRID) [PMID 27248496]; VCAM1 (IntAct/BioGRID) [PMID 19738201, 22623428]; VCP (BioGRID) [PMID 35562734]; VCPIP1 (BioGRID) [PMID 30804502]; VEZF1 (BioGRID) [PMID 30804502]; VHL (BIND/BioGRID) [PMID 15688037, 22234250, 30804502]; VIM (BioGRID) [PMID 27248496, 30804502]; VIRMA (BioGRID) [PMID 29507755]; VKORC1 (BioGRID) [PMID 30804502]; VPS72 (IntAct/BioGRID) [PMID 24463511, 30804502]; VRK1 (BioGRID) [PMID 28927264]; VRK2 (BioGRID) [PMID 30804502]; VRK3 (BioGRID) [PMID 28927264, 30804502]; VWF (IntAct/BioGRID) [PMID 30021884]; WAC (BioGRID) [PMID 30804502]; WBP2 (BioGRID) [PMID 27578003]; WDR18 (BioGRID) [PMID 30804502].
H4C3 interacts with WDR19 (BIND) [PMID 15616580]; WDR3 (BioGRID) [PMID 30804502]; WDR33 (BioGRID) [PMID 30804502]; WDR36 (BioGRID) [PMID 30804502]; WDR4 (IntAct/DIP/BioGRID) [PMID 26751069]; WDR43 (BioGRID) [PMID 30804502]; WDR5 (BioGRID) [PMID 24360965, 30804502, 33022573]; WDR75 (BioGRID) [PMID 30804502]; WDR76 (BioGRID) [PMID 27248496, 30804502, 31353912]; WDR77 (IntAct/DIP) [PMID 20951943, 23071334, 26912361]; WDR82 (BioGRID) [PMID 27248496, 30804502]; WDR89 (BioGRID) [PMID 30804502]; WIZ (BioGRID) [PMID 27248496, 30804502, 33961781]; WNK1 (BIND) [PMID 15616580]; WRN (BioGRID) [PMID 30804502]; WRNIP1 (BIND) [PMID 15688035]; WTAP (IntAct/BioGRID) [PMID 29507755, 30804502]; WWP1 (BioGRID) [PMID 35264565]; WWP2 (BioGRID) [PMID 25071155, 31048545]; WWTR1 (BioGRID) [PMID 30804502]; XAB2 (BioGRID) [PMID 30804502]; XPC (IntAct/BioGRID) [PMID 27248496, 28514442, 30804502, 33961781]; XPO1 (BioGRID) [PMID 27248496]; XPO7 (BioGRID) [PMID 22863883]; XRCC1 (BioGRID) [PMID 30804502].
H4C3 interacts with XRCC4 (BioGRID) [PMID 35831314]; XRCC5 (IntAct/BioGRID) [PMID 24463511, 27248496, 30804502]; XRCC6 (IntAct/BioGRID) [PMID 24463511, 27248496, 30804502]; XRN2 (BioGRID) [PMID 30804502]; YAF2 (BioGRID) [PMID 30804502]; YAP1 (BioGRID) [PMID 27684187, 30804502, 31501420]; YARS1 (BioGRID) [PMID 27248496]; YBX1 (BioGRID) [PMID 27248496]; YBX3 (BioGRID) [PMID 35831314]; YEATS2 (BioGRID) [PMID 30804502]; YEATS4 (BioGRID) [PMID 30804502]; YIPF5 (BioGRID) [PMID 30804502]; YLPM1 (BioGRID) [PMID 30804502]; YTHDC1 (BioGRID) [PMID 30804502]; YWHAB (BioGRID) [PMID 27248496]; YWHAE (BioGRID) [PMID 19766566, 20462248]; YWHAG (IntAct) [PMID 32814053]; YWHAQ (BioGRID) [PMID 15161933, 20618440, 27248496]; YWHAZ (IntAct/BioGRID) [PMID 15161933, 19766566, 20618440, 27248496]; YY1 (IntAct/BioGRID) [PMID 30021884, 30804502]; ZBED4 (BioGRID) [PMID 30804502]; ZBTB14 (BioGRID) [PMID 30804502]; ZBTB17 (BioGRID) [PMID 30804502]; ZBTB20 (BioGRID) [PMID 30804502]; ZBTB39 (BioGRID) [PMID 30804502].
H4C3 interacts with ZBTB44 (BioGRID) [PMID 30804502]; ZBTB7A (BioGRID) [PMID 30804502]; ZBTB7B (BioGRID) [PMID 30804502]; ZC3H11A (BioGRID) [PMID 30804502]; ZC3H13 (BioGRID) [PMID 30804502]; ZC3H14 (BioGRID) [PMID 30804502]; ZC3H18 (IntAct/BioGRID) [PMID 29298432, 30804502]; ZC3H8 (BioGRID) [PMID 30804502]; ZC3HAV1 (BioGRID) [PMID 30804502]; ZCCHC7 (BioGRID) [PMID 30804502]; ZCCHC8 (BioGRID) [PMID 30804502]; ZFAT (BIND) [PMID 15765097]; ZFC3H1 (BioGRID) [PMID 30804502]; ZFP64 (BioGRID) [PMID 30804502]; ZFR (BioGRID) [PMID 27248496, 30804502]; ZFX (BioGRID) [PMID 30804502]; ZIC5 (BioGRID) [PMID 30804502]; ZKSCAN8 (BioGRID) [PMID 30804502]; ZMYM2 (BioGRID) [PMID 27248496, 30804502]; ZMYM3 (BioGRID) [PMID 27248496, 30804502]; ZMYM4 (BioGRID) [PMID 30804502]; ZMYND11 (BioGRID) [PMID 25593309, 35705031]; ZMYND8 (BioGRID) [PMID 25593309, 26655721, 27248496, 30804502, 31753913]; ZNF106 (BioGRID) [PMID 30804502]; ZNF146 (BioGRID) [PMID 30804502].
H4C3 interacts with ZNF148 (BioGRID) [PMID 30804502]; ZNF205 (BioGRID) [PMID 30804502]; ZNF219 (BioGRID) [PMID 30804502]; ZNF221 (BioGRID) [PMID 30804502]; ZNF276 (BioGRID) [PMID 30804502]; ZNF281 (BioGRID) [PMID 30804502]; ZNF318 (BioGRID) [PMID 30804502]; ZNF319 (BioGRID) [PMID 30804502]; ZNF326 (BioGRID) [PMID 30804502]; ZNF330 (BioGRID) [PMID 34079125]; ZNF395 (BioGRID) [PMID 30804502]; ZNF48 (BioGRID) [PMID 30804502]; ZNF512B (BioGRID) [PMID 30804502, 33961781]; ZNF598 (BioGRID) [PMID 28685749]; ZNF609 (BioGRID) [PMID 30804502]; ZNF629 (BioGRID) [PMID 30804502]; ZNF638 (BioGRID) [PMID 30804502]; ZNF644 (BioGRID) [PMID 30804502]; ZNF668 (BioGRID) [PMID 30804502]; ZNF687 (BioGRID) [PMID 30804502]; ZNF727 (BioGRID) [PMID 29104064]; ZNF740 (BioGRID) [PMID 30804502]; ZNF768 (BioGRID) [PMID 30804502]; ZNF845 (BioGRID) [PMID 30804502]; ZNHIT1 (BioGRID) [PMID 30804502].
H4C3 interacts with ZRANB1 (BioGRID) [PMID 35944360]; ZSCAN21 (BioGRID) [PMID 30804502]; ZSCAN29 (BioGRID) [PMID 30804502]; ZSCAN30 (BioGRID) [PMID 30804502]; ZSCAN5A (BioGRID) [PMID 30804502]; ZYX (BioGRID) [PMID 22863883]; ZZZ3 (BioGRID) [PMID 30804502].
H4C3 is affected by double-stranded DNA (IntAct) [PMID 14681455, 20498094, 21812398, 24311584, 26694698]; double-stranded DNA fragment (IntAct) [PMID 14681455, 18097444, 23324462].
H4C3 is in a complex with ASF1A (CORUM) [PMID 14718166, 22407294]; ASF1B (CORUM) [PMID 14718166]; CALM1 (CORUM) [PMID 16522924]; CALM2 (CORUM) [PMID 16522924]; CALM3 (CORUM) [PMID 16522924]; CALR (CORUM) [PMID 16522924]; CDAN1 (CORUM) [PMID 22407294]; CENPA (IntAct/CORUM) [PMID 14681455, 18097444, 21478274, 23324462, 27499292]; CENPB (CORUM) [PMID 27499292]; CENPC (CORUM) [PMID 27499292]; CENPH (CORUM) [PMID 27499292]; CENPI (CORUM) [PMID 27499292]; CENPL (CORUM) [PMID 27499292]; CENPN (CORUM) [PMID 27499292]; CENPT (CORUM) [PMID 27499292]; CHAF1A (CORUM) [PMID 14718166]; CHAF1B (CORUM) [PMID 14718166]; CREBBP (CORUM) [PMID 15607978]; DNTT (CORUM) [PMID 12786946]; DNTTIP2 (CORUM) [PMID 12786946]; EIF3L (CORUM) [PMID 16522924]; H2AC1 (CORUM) [PMID 27499292]; H2AC20 (CORUM) [PMID 12786946]; H2AC4 (IntAct) [PMID 14681455, 18097444, 20498094, 21812398, 23324462, 26694698]; H2AC8 (IntAct) [PMID 14681455, 18097444, 20498094, 21812398, 23324462, 26694698].
H4C3 is in a complex with H2AX (CORUM) [PMID 16522924]; H2AZ1 (IntAct) [PMID 14681455, 24311584]; H2AZ2 (IntAct) [PMID 14681455, 24311584]; H2BC11 (IntAct) [PMID 14681455, 18097444, 20498094, 21812398, 23324462, 24311584 and 1 more]; H2BC14 (CORUM) [PMID 16522924]; H2BC21 (CORUM) [PMID 12786946]; H2BC26 (CORUM) [PMID 16522924]; H2BC3 (CORUM) [PMID 16522924, 27499292]; H3-3A (CORUM) [PMID 14718166]; H3-3B (CORUM) [PMID 14718166]; H3-4 (IntAct) [PMID 14681455, 20498094]; H3C1 (IntAct/CORUM) [PMID 12786946, 14681455, 14718166, 15607978, 21812398, 22407294 and 2 more]; H3C10 (IntAct/CORUM) [PMID 12786946, 14681455, 14718166, 15607978, 21812398, 22407294 and 2 more]; H3C11 (IntAct/CORUM) [PMID 12786946, 14681455, 14718166, 15607978, 21812398, 22407294 and 2 more]; H3C12 (IntAct/CORUM) [PMID 12786946, 14681455, 14718166, 15607978, 21812398, 22407294 and 2 more]; H3C13 (IntAct) [PMID 14681455, 26694698]; H3C14 (IntAct) [PMID 14681455, 26694698]; H3C15 (IntAct) [PMID 14681455, 26694698]; H3C2 (IntAct/CORUM) [PMID 12786946, 14681455, 14718166, 15607978, 21812398, 22407294 and 2 more]; H3C3 (IntAct/CORUM) [PMID 12786946, 14681455, 14718166, 15607978, 21812398, 22407294 and 2 more]; H3C4 (IntAct/CORUM) [PMID 12786946, 14681455, 14718166, 15607978, 21812398, 22407294 and 2 more]; H3C6 (IntAct/CORUM) [PMID 12786946, 14681455, 14718166, 15607978, 21812398, 22407294 and 2 more]; H3C7 (IntAct/CORUM) [PMID 12786946, 14681455, 14718166, 15607978, 21812398, 22407294 and 2 more]; H3C8 (IntAct/CORUM) [PMID 12786946, 14681455, 14718166, 15607978, 21812398, 22407294 and 2 more]; HAT1 (CORUM) [PMID 14718166].
H4C3 is in a complex with HES1 (CORUM) [PMID 15607978]; HIRA (CORUM) [PMID 14718166]; HJURP (CORUM) [PMID 21478274, 27499292]; HNRNPR (CORUM) [PMID 16522924]; HSPA5 (CORUM) [PMID 16522924]; IPO4 (CORUM) [PMID 14718166, 22407294]; KAT2B (CORUM) [PMID 15607978]; MCM2 (CORUM) [PMID 26186914]; NASP (CORUM) [PMID 14718166]; NONO (CORUM) [PMID 15607978]; NPM1 (CORUM) [PMID 16522924]; PABPC1 (CORUM) [PMID 16522924]; PARP1 (CORUM) [PMID 15607978]; POLR2A (CORUM) [PMID 15607978]; PTCD3 (CORUM) [PMID 16522924]; RBBP4 (CORUM) [PMID 14718166]; RSF1 (CORUM) [PMID 27499292]; SRC (CORUM) [PMID 15607978]; SRSF1 (CORUM) [PMID 26186914]; SSB (CORUM) [PMID 16522924]; SSRP1 (CORUM) [PMID 16522924, 27499292]; SUPT16H (CORUM) [PMID 16522924, 27499292]; YBX3 (CORUM) [PMID 16522924].